# anaplastic large cell lymphoma cell

Organism: Homo sapiens
Source: Harmonizome dataset TISSUES Text-mining Tissue Protein Expression Evidence Scores
Set type: tissue
Association: protein-tissue associations from automated text-mining of biomedical literature
Measurement: association by text-mining

An aggressive (rapidly progressing) type of non-Hodgkins lymphoma that is usually of the T-cell type. The cancer cells express a marker called CD30 or Ki-1 on the surface, and may appear in the lymph nodes, skin, bones, soft tissues, lungs, or liver. (BRENDA Tissue and Enzyme Source Ontology, BTO_0002505)

Genes (111):
ALK NPM1 DDX56 TNFSF8 BCL2A1 TNFRSF8 LEMD1 FGF19 BCL3 CD96 JAK3 STAT3 G0S2 TRIB1 HSP90AA1 RIPK1 RELB CDKN1A CCND3 SCGB1D1 IL22RA1 XCL1 LGALS1 GRB2 CASP3
TRAF2 BIRC3 GRAP2 DDIT4 ANXA5 IL9 CCND2 ST6GAL1 DDX21 JUNB FADD PTPN11 GAB2 RCC1 RELA TRAF1 TRADD TNFRSF1A GATA3 AKT1 CDK9 ARNT BIRC5 LTB4R CASP8
GNLY BCL2L1 PTPN3 IL22 HSPG2 LCP2 FSCN3 TRAF3 FSCN2 TWIST1 MDM2 CEBPB GLI3 TNFSF10 BIRC2 ELAVL1 MET MC1R CDK4 LEF1 CDKN1B CCL11 TIA1 ID2 MAPK9
SRC PPID DVL3 TGFB2 SOCS3 DVL2 IFIT1 VAV3 EML4 S100A11 DDR2 CNTFR PRAME SERPINA1 COPS5 S100A10 CASP9 STMN1 RPSA SALL4 APPL1 DVL1 CD177 FKBP4 TIMP1
PRODH CD7 PRSS1 PTPN12 CD70 MTOR TAL1 HRAS CEBPD GZMB HAND1
